GO term: intracellular copper ion homeostasis
Species: Candida albicans SC5314
Database: Gene Ontology annotations
Description: A homeostatic process involved in the maintenance of a steady state level of copper ions within a cell.
Identifier: GO:0006878
Synonyms: cellular copper ion homeostasis
Parent terms: is a intracellular monoatomic cation homeostasis; is a copper ion homeostasis
Aspect: biological process
Evidence codes: IBA biological aspect of ancestor; IEA electronic annotation; IMP mutant phenotype

Genes annotated directly (12):
- ALS1 (adhesin factor ALS1): acts upstream of or within, IMP PMID:27189057
- ALS3 (adhesin ALS3): acts upstream of or within, IMP PMID:27189057
- AMO1 (Amo1p): acts upstream of or within, IEA
- CAALFM_C304360WA (uncharacterized protein): involved in, IBA
- CCS1 (copper chaperone): acts upstream of or within, IEA
- CRD2 (Crd2p): acts upstream of or within, IMP PMID:10940034 | involved in, IBA
- CRP1 (Crp1p): acts upstream of or within, IMP PMID:10737803; IMP PMID:10940034
- CUP1 (Cup1p): acts upstream of or within, IMP PMID:10737803
- CUP2 (Cup2p): involved in, IBA
- GPA2 (guanine nucleotide-binding protein subunit alpha): acts upstream of or within, IMP PMID:23455613
- MAC1 (Mac1p): acts upstream of or within, IMP PMID:18451059 | involved in, IBA
- SCO1 (Cu-binding protein): acts upstream of or within, IEA
